# response to D-galactose

Organism: Rattus norvegicus
Source: Gene Ontology annotations
Aspect: biological process
Evidence codes: IEP expression pattern

Any process that results in a change in state or activity of a cell or an organism (in terms of movement, secretion, enzyme production, gene expression, etc.) as a result of a D-galactose stimulus.

Genes annotated directly (2):
- Mfn2 (mitofusin 2): involved in, IEP PMID:28302704
- Nampt (nicotinamide phosphoribosyltransferase): involved in, IEP PMID:28163205

Identifier: GO:1905377
Synonyms: response to D-Gal; response to D-galacto-hexose
Parent terms: is a response to hexose
